# regulation of cell fate specification

Organism: Drosophila melanogaster
Source: Gene Ontology annotations
Aspect: biological process
Evidence codes: IEA electronic annotation; IGI genetic interaction; IMP mutant phenotype

Any process that mediates the adoption of a specific fate by a cell.

Genes annotated directly (11):
- Dr (Drop): involved in, IMP PMID:11861486
- exd (extradenticle): involved in, IMP PMID:22975331; IEA
- H15 (H15): involved in, IGI with mid PMID:19605497
- hth (homothorax): involved in, IMP PMID:22975331
- l(3)mbt (lethal (3) malignant brain tumor): involved in, IMP PMID:29511022
- lbe (ladybird early): involved in, IMP PMID:11861486
- lbl (ladybird late): involved in, IMP PMID:11861486
- mid (midline): involved in, IGI with H15 PMID:19605497; IMP PMID:25614583
- N (Notch): involved in, IEA
- salm (spalt major): involved in, IMP PMID:22975331
- Ubx (Ultrabithorax): involved in, IMP PMID:22975331

Further genes annotated to more specific terms (16):
- Abd-B (Abdominal B)
- aop (anterior open)
- bun (bunched)
- chm (chameau)
- chn (charlatan)
- ed (echinoid)
- eve (even skipped)
- eya (eyes absent)
- lqf (liquid facets)
- mir-14 (mir-14 stem loop)
- pnt (pointed)
- S6kII (Ribosomal protein S6 kinase II)
- Su(H) (Suppressor of Hairless)
- sv (shaven)
- ttk (tramtrack)
- wg (wingless)

Identifier: GO:0042659
Parent terms: is a regulation of cell fate commitment
Regulates: regulates cell fate specification
Child terms with annotated genes: negative regulation of cell fate specification (15); regulation of compound eye cone cell fate specification (5); regulation of cardiac cell fate specification (5)
